# Tonsil-L2-PB Committed Early PC Precursor

Organism: Homo sapiens
Source: Enrichr library Azimuth 2023
Set type: marker genes of a cell type
Resource: https://azimuth.hubmapconsortium.org/

Genes (9):
CCR10, CD9, CFAP54, CKAP4, CRISP2, LINC01484, PRDM1, SPARCL1, VDR
